Organism: Aspergillus nidulans FGSC A4
Source: Gene Ontology annotations
Aspect: molecular function
Evidence codes: IBA biological aspect of ancestor; IEA electronic annotation

Genes annotated directly (2):
- ANIA_10161 (mitochondrial 37S ribosomal protein bS6m): enables, IBA
- ANIA_10052 (rRNA-binding ribosome biosynthesis protein UTP23): enables, IBA

Genes annotated directly: enables, IEA (4):
- ANIA_05443 (guanine nucleotide exchange factor SDO1)
- ANIA_06651 (putative mRNA-nucleus export ATPase (Elf1))
- ANIA_03413 (40S ribosomal protein uS5)
- ANIA_06679

GO term: small ribosomal subunit rRNA binding
Binding to small ribosomal subunit RNA (SSU rRNA), a constituent of the small ribosomal subunit. In S. cerevisiae, this is the 18S rRNA.
Identifier: GO:0070181
Synonyms: 18S rRNA binding; SSU rRNA binding
Parent terms: is a rRNA binding
